Cell type: Megakaryocytes, Osteoclast
Species: Mus musculus
Database: singleCellBase
Papers: Stepwise cell fate decision pathways during osteoclastogenesis at single-cell resolution
Tissue: Osteoclast

Markers, PMID 33288951 (1):
- Pf4 (platelet factor 4)
